Myotis tricolor: curated Gene Ontology annotations
Source: UniProt-GOA
Evidence codes: ISS sequence or structural similarity

mitochondrial inner membrane (cellular component, GO:0005743)
- MT-CYB (Cytochrome b): located in, ISS
